Prostate stem cell, Prostate
Homo sapiens, CellMarker 2.0

Cell Ontology: CL:0002339
Papers: Ecotropic viral integration site 1, a novel oncogene in prostate cancer. Oncogene 2016 (PMID 27617580)
Tissue: Prostate
Condition: normal

Marker genes (1):
- CD44 (CD44 molecule (IN blood group)): experiment (PMID 27617580)
